# PMC7978298 F3

Organism: Homo sapiens
Source: Enrichr library PFOCR Pathways 2023
Set type: genes read from a pathway figure of a published paper
Resource: https://pfocr.wikipathways.org/

Genes (12):
- SLC3A2 (solute carrier family 3 member 2)
- FAS (Fas cell surface death receptor)
- TRADD (TNFRSF1A associated via death domain)
- SLC7A11 (solute carrier family 7 member 11)
- TIGAR (TP53 induced glycolysis regulatory phosphatase)
- GLUL (glutamate-ammonia ligase)
- PYGL (glycogen phosphorylase L)
- TNF (tumor necrosis factor)
- FADD (Fas associated via death domain)
- GLUD1 (glutamate dehydrogenase 1)
- BAX (BCL2 associated X, apoptosis regulator)
- CASP9 (caspase 9)

Study: PMC7978298
